# regulation of Rho protein signal transduction (GO:0035023)

Organism: Homo sapiens
Source: miEAA, GO Annotations indirect mature

microRNAs (488):
hsa-miR-4635 hsa-miR-184 hsa-miR-633 hsa-let-7g-3p hsa-miR-215-5p hsa-miR-1291 hsa-miR-4446-3p hsa-miR-8485 hsa-miR-152-3p hsa-miR-6789-5p hsa-miR-4745-3p hsa-miR-6813-5p hsa-miR-4765 hsa-miR-1273h-3p hsa-miR-3677-5p hsa-miR-203a-3p hsa-miR-122-5p hsa-miR-4776-3p hsa-miR-4652-3p hsa-let-7e-5p hsa-miR-95-5p hsa-miR-125b-5p hsa-miR-4441 hsa-miR-3064-3p hsa-miR-1288-3p
hsa-miR-338-3p hsa-miR-483-3p hsa-miR-4524a-3p hsa-miR-3649 hsa-miR-641 hsa-miR-4688 hsa-miR-219a-1-3p hsa-miR-335-3p hsa-miR-6884-5p hsa-miR-873-5p hsa-miR-200c-3p hsa-miR-193a-5p hsa-miR-635 hsa-miR-4254 hsa-miR-1293 hsa-miR-6792-3p hsa-miR-1909-3p hsa-miR-6738-5p hsa-miR-30e-3p hsa-miR-374b-3p hsa-miR-6731-5p hsa-miR-6505-5p hsa-miR-4714-5p hsa-miR-5589-5p hsa-miR-4681
hsa-miR-567 hsa-miR-6783-3p hsa-miR-93-5p hsa-miR-3928-3p hsa-miR-4733-3p hsa-miR-19a-3p hsa-miR-4325 hsa-miR-3202 hsa-let-7b-5p hsa-miR-96-5p hsa-miR-3919 hsa-miR-6832-3p hsa-miR-1208 hsa-miR-6842-5p hsa-miR-548t-5p hsa-miR-30a-5p hsa-miR-6761-5p hsa-miR-6799-3p hsa-miR-302a-5p hsa-miR-8085 hsa-miR-4675 hsa-miR-425-5p hsa-miR-454-3p hsa-miR-6771-3p hsa-miR-6510-5p
hsa-miR-4495 hsa-miR-6780a-3p hsa-miR-26b-5p hsa-miR-6780b-3p hsa-miR-1231 hsa-miR-3190-5p hsa-miR-892c-5p hsa-miR-6734-5p hsa-miR-4276 hsa-miR-195-5p hsa-miR-3150b-3p hsa-miR-497-5p hsa-miR-6781-5p hsa-miR-7153-3p hsa-miR-3690 hsa-miR-548t-3p hsa-miR-637 hsa-miR-190a-3p hsa-miR-5087 hsa-miR-6758-3p hsa-miR-891a-5p hsa-miR-6832-5p hsa-miR-4715-3p hsa-miR-578 hsa-miR-4756-3p
hsa-miR-3133 hsa-miR-8074 hsa-miR-297 hsa-miR-6722-3p hsa-miR-6775-3p hsa-miR-148a-3p hsa-miR-122b-3p hsa-miR-586 hsa-miR-3666 hsa-miR-4723-3p hsa-miR-3140-5p hsa-miR-615-5p hsa-miR-484 hsa-miR-181a-3p hsa-miR-589-3p hsa-miR-8068 hsa-miR-3912-5p hsa-miR-330-5p hsa-miR-4771 hsa-miR-30a-3p hsa-miR-23b-3p hsa-miR-5196-5p hsa-miR-3185 hsa-miR-6795-5p hsa-miR-3163
hsa-miR-106b-5p hsa-miR-7161-3p hsa-miR-1302 hsa-miR-1469 hsa-miR-4298 hsa-miR-4515 hsa-miR-6740-5p hsa-miR-3173-5p hsa-miR-4786-5p hsa-miR-3188 hsa-miR-4524a-5p hsa-miR-6842-3p hsa-miR-4653-3p hsa-let-7a-2-3p hsa-miR-4529-5p hsa-miR-495-3p hsa-miR-6839-3p hsa-miR-221-5p hsa-miR-4659b-3p hsa-miR-17-5p hsa-miR-6823-5p hsa-miR-181b-5p hsa-miR-6836-5p hsa-miR-942-3p hsa-miR-4483
hsa-miR-4265 hsa-miR-6753-5p hsa-miR-520f-5p hsa-miR-3064-5p hsa-miR-151b hsa-miR-4295 hsa-miR-221-3p hsa-miR-5787 hsa-miR-34a-5p hsa-miR-1206 hsa-miR-1908-5p hsa-miR-3940-5p hsa-miR-4262 hsa-miR-6852-5p hsa-miR-379-5p hsa-miR-8058 hsa-miR-103a-2-5p hsa-miR-192-5p hsa-miR-3529-5p hsa-miR-193a-3p hsa-miR-6834-5p hsa-miR-5194 hsa-miR-3141 hsa-miR-6885-5p hsa-miR-92a-1-5p
hsa-miR-10a-5p hsa-miR-4721 hsa-miR-205-3p hsa-miR-4651 hsa-miR-1266-3p hsa-miR-4718 hsa-miR-3617-5p hsa-miR-7106-5p hsa-miR-1236-5p hsa-miR-486-3p hsa-miR-1272 hsa-miR-4524b-5p hsa-miR-6125 hsa-miR-204-5p hsa-miR-154-5p hsa-miR-4475 hsa-miR-3135a hsa-miR-1205 hsa-miR-6851-3p hsa-miR-5590-3p hsa-miR-4793-5p hsa-miR-646 hsa-miR-4685-3p hsa-miR-6877-5p hsa-miR-4668-5p
hsa-miR-876-3p hsa-miR-8084 hsa-miR-3975 hsa-miR-3682-5p hsa-miR-3187-3p hsa-miR-1269b hsa-miR-6801-5p hsa-miR-3074-5p hsa-miR-26a-5p hsa-miR-301a-3p hsa-miR-656-3p hsa-miR-4507 hsa-miR-6749-3p hsa-miR-4525 hsa-miR-211-5p hsa-miR-6739-3p hsa-miR-769-5p hsa-miR-3941 hsa-miR-1277-5p hsa-miR-4755-3p hsa-miR-19b-3p hsa-miR-511-3p hsa-miR-4739 hsa-miR-132-3p hsa-miR-3652
hsa-miR-151a-5p hsa-miR-6769b-3p hsa-miR-335-5p hsa-miR-30d-3p hsa-miR-328-5p hsa-miR-548az-5p hsa-miR-4329 hsa-miR-6894-5p hsa-miR-320a-3p hsa-miR-4659a-3p hsa-miR-1275 hsa-miR-1538 hsa-miR-7844-5p hsa-miR-497-3p hsa-miR-4756-5p hsa-miR-181d-5p hsa-miR-4316 hsa-miR-4665-5p hsa-miR-5009-5p hsa-miR-6867-5p hsa-miR-765 hsa-miR-302c-5p hsa-miR-1914-3p hsa-miR-6132 hsa-miR-148b-3p
hsa-miR-130b-3p hsa-miR-370-3p hsa-miR-539-5p hsa-miR-26a-1-3p hsa-miR-6754-3p hsa-miR-485-5p hsa-miR-329-3p hsa-miR-5680 hsa-miR-1321 hsa-miR-6504-5p hsa-miR-4763-5p hsa-miR-7845-5p hsa-miR-100-5p hsa-miR-4729 hsa-miR-4743-5p hsa-miR-6743-5p hsa-miR-4639-3p hsa-miR-2278 hsa-miR-3976 hsa-miR-4430 hsa-miR-139-3p hsa-miR-3148 hsa-miR-4534 hsa-miR-340-5p hsa-miR-183-5p
hsa-miR-4660 hsa-miR-6085 hsa-miR-301b-3p hsa-miR-375-3p hsa-miR-7151-5p hsa-miR-4451 hsa-miR-149-5p hsa-miR-3175 hsa-miR-5697 hsa-miR-4291 hsa-miR-4671-3p hsa-miR-8082 hsa-miR-3622b-5p hsa-miR-6845-3p hsa-miR-423-5p hsa-miR-5010-5p hsa-miR-7-1-3p hsa-miR-625-5p hsa-miR-6875-3p hsa-miR-877-5p hsa-miR-362-3p hsa-miR-153-5p hsa-miR-519d-3p hsa-miR-374b-5p hsa-miR-711
hsa-miR-4452 hsa-miR-6803-5p hsa-miR-3677-3p hsa-miR-8073 hsa-miR-4310 hsa-miR-6887-5p hsa-miR-3658 hsa-miR-3183 hsa-miR-361-3p hsa-miR-30c-5p hsa-miR-6511a-5p hsa-miR-570-3p hsa-miR-4789-5p hsa-miR-20b-5p hsa-miR-891a-3p hsa-miR-543 hsa-miR-21-3p hsa-miR-1323 hsa-miR-664a-3p hsa-miR-1910-3p hsa-miR-24-3p hsa-miR-4287 hsa-miR-6818-3p hsa-miR-30e-5p hsa-miR-744-5p
hsa-miR-1343-3p hsa-miR-6516-3p hsa-miR-1297 hsa-miR-4768-3p hsa-miR-603 hsa-miR-328-3p hsa-miR-548ap-3p hsa-miR-4493 hsa-miR-483-5p hsa-miR-4425 hsa-miR-6086 hsa-miR-5683 hsa-miR-4524b-3p hsa-miR-503-5p hsa-miR-744-3p hsa-miR-4529-3p hsa-miR-4508 hsa-miR-6881-3p hsa-miR-6077 hsa-miR-5007-3p hsa-miR-3913-5p hsa-miR-424-5p hsa-miR-3612 hsa-miR-1226-5p hsa-miR-33a-3p
hsa-let-7d-5p hsa-miR-4799-5p hsa-miR-7110-5p hsa-miR-498-5p hsa-miR-15a-5p hsa-miR-30b-5p hsa-miR-7154-3p hsa-miR-377-5p hsa-miR-5088-5p hsa-miR-2053 hsa-miR-3134 hsa-miR-4514 hsa-miR-142-5p hsa-miR-194-3p hsa-miR-7-5p hsa-miR-6774-5p hsa-miR-4783-3p hsa-miR-6866-5p hsa-miR-30d-5p hsa-miR-4741 hsa-miR-516b-5p hsa-miR-877-3p hsa-miR-548o-3p hsa-miR-4650-3p hsa-miR-181a-5p
hsa-miR-6736-3p hsa-miR-3166 hsa-miR-6794-3p hsa-miR-9500 hsa-miR-200b-3p hsa-miR-4728-5p hsa-miR-1281 hsa-miR-6747-5p hsa-miR-183-3p hsa-miR-661 hsa-miR-3662 hsa-miR-26a-2-3p hsa-miR-20a-5p hsa-miR-298 hsa-miR-6751-5p hsa-miR-2467-5p hsa-miR-4632-3p hsa-miR-4505 hsa-miR-548c-3p hsa-miR-4747-5p hsa-miR-3122 hsa-miR-6893-3p hsa-miR-3182 hsa-miR-4322 hsa-miR-4435
hsa-miR-15b-5p hsa-miR-5011-5p hsa-miR-4465 hsa-miR-548aa hsa-miR-4296 hsa-miR-4283 hsa-miR-6754-5p hsa-miR-6778-3p hsa-miR-7109-5p hsa-miR-197-3p hsa-miR-423-3p hsa-miR-130a-3p hsa-miR-653-3p hsa-miR-200a-3p hsa-miR-606 hsa-miR-650 hsa-miR-6838-5p hsa-miR-4740-5p hsa-miR-6828-5p hsa-miR-766-5p hsa-miR-4691-5p hsa-miR-124-3p hsa-miR-6752-5p hsa-miR-551b-5p hsa-miR-3675-3p
hsa-miR-4450 hsa-miR-6847-3p hsa-miR-4784 hsa-miR-125a-5p hsa-miR-3184-5p hsa-miR-29b-2-5p hsa-miR-193b-3p hsa-miR-4437 hsa-miR-3924 hsa-miR-186-5p hsa-miR-7156-3p hsa-miR-26b-3p hsa-miR-16-5p hsa-miR-6787-5p hsa-miR-1226-3p hsa-miR-6768-5p hsa-miR-608 hsa-miR-5688 hsa-miR-4674 hsa-miR-6740-3p hsa-miR-223-5p hsa-miR-211-3p hsa-miR-6837-3p hsa-miR-8065 hsa-miR-4496
hsa-miR-4455 hsa-miR-92a-3p hsa-miR-1-3p hsa-miR-6853-5p hsa-miR-1305 hsa-miR-4757-5p hsa-miR-4787-5p hsa-miR-4326 hsa-miR-4778-3p hsa-miR-181c-5p hsa-miR-4789-3p hsa-miR-6744-3p hsa-miR-4695-5p hsa-miR-7110-3p hsa-miR-6853-3p hsa-miR-548m hsa-miR-9-5p hsa-miR-6731-3p hsa-miR-129-5p hsa-miR-374a-5p hsa-miR-4692 hsa-miR-3937 hsa-miR-7152-5p hsa-miR-429 hsa-miR-576-3p
hsa-miR-7111-3p hsa-miR-4270 hsa-miR-3667-3p hsa-miR-634 hsa-miR-552-5p hsa-miR-6857-3p hsa-miR-5585-3p hsa-miR-155-5p hsa-miR-7157-5p hsa-miR-1269a hsa-miR-412-3p hsa-miR-663a hsa-miR-323a-5p
